# autosomal dominant primary microcephaly 26

Organism: Drosophila melanogaster
Source: Alliance of Genome Resources disease annotations
Evidence codes: IEA electronic annotation

A primary microcephaly that is characterized by progressive microcephaly beginning at birth and associated with global developmental delay with variably impaired intellectual development and that has material basis in heterozygous mutation in the LMNB1 gene on chromosome 5q23.

Associated genes (2):
- Lam (Lamin): implicated via orthology, IEA based on LMNB1 (Hsa)
- LamC (Lamin C): implicated via orthology, IEA based on LMNB1 (Hsa)

Identifier: DOID:0051037
Synonyms: LMNB1-RELATED PRIMARY MICROCEPHALY; MCPH26; MICROCEPHALY 26, PRIMARY, AUTOSOMAL DOMINANT; primary autosomal dominant microcephaly 26
Parent terms: is a autosomal dominant primary microcephaly
